Organism: Caenorhabditis elegans
Source: Alliance of Genome Resources disease annotations
Evidence codes: IEA electronic annotation

Associated genes (1):
- rbm-12 (RRM domain-containing protein): implicated via orthology, IEA based on RBM12 (Hsa)

Disease: schizophrenia 19
A schizophrenia that has material basis in heterozygous mutation in the RBM12 gene on chromosome 20q11.
Identifier: DOID:0080281
Synonyms: RBM12-RELATED CONDITION; schizophrenia 19 with or without an affective disorder; SCZD19
Parent terms: is a schizophrenia
